# Atrial Dilation and Standstill

Organism: Rattus norvegicus
Source: Rat Genome Database disease ontology annotations
Evidence codes: ISO sequence orthology

Genes annotated directly (1):
- Myl4 (myosin, light chain 4): susceptibility, ISO PMID:29080865

Further genes annotated to more specific terms (3):
Gja5, Nppa, Scn5a

Identifier: DOID:9002195
Synonyms: atrial dilated cardiomyopathy with atrial standstill
Parent terms: is a cardiomyopathy
Child terms with annotated genes: atrial standstill 1 (3); atrial standstill 2 (2)
